# thyroid hormone metabolism I (via deiodination)

Organism: Homo sapiens
Source: Biocyc, Enrichment Map gene sets

Genes (3):
- DIO2 (iodothyronine deiodinase 2)
- DIO3 (iodothyronine deiodinase 3)
- DIO1 (iodothyronine deiodinase 1)

Identifier: PWY-6260
